GO0004518 nuclease activity
Homo sapiens, miEAA, miRWalk GO mature

microRNAs (21):
hsa-miR-30a-5p, hsa-miR-93-5p, hsa-miR-34a-5p, hsa-miR-124-3p, hsa-miR-210-3p, hsa-miR-192-5p, hsa-miR-760, hsa-miR-9-5p, hsa-let-7f-5p, hsa-miR-16-5p, hsa-miR-1260a, hsa-miR-342-5p, hsa-miR-193b-3p, hsa-miR-373-3p, hsa-miR-375-3p, hsa-miR-26b-5p, hsa-miR-1-3p, hsa-miR-590-3p, hsa-miR-877-3p, hsa-miR-215-5p, hsa-miR-186-5p
